# familial hyperinsulinemic hypoglycemia 8

Organism: Mus musculus
Source: Alliance of Genome Resources disease annotations
Evidence codes: IEA electronic annotation

A hyperinsulinemic hypoglycemia characterized by protein-related hypoglycemia and persistent mild hyperammonemia and that has material basis in homozygous mutation in the SLC25A36 gene on chromosome 3q23.

Associated genes (2):
- Slc25a33 (solute carrier family 25, member 33): implicated via orthology, IEA based on RIM2 (Sce)
- Slc25a36 (solute carrier family 25, member 36): implicated via orthology, IEA based on RIM2 (Sce), SLC25A36 (Hsa)

Identifier: DOID:0081328
Synonyms: HHF8
Parent terms: is a autosomal recessive disease; is a hyperinsulinemic hypoglycemia
